tubulin-tyrosine carboxypeptidase (GO:0106423)
Homo sapiens, miEAA, GO Annotations indirect mature

microRNAs (47):
- hsa-miR-1249-5p
- hsa-miR-1296-3p
- hsa-miR-15b-3p
- hsa-miR-185-3p
- hsa-miR-204-3p
- hsa-miR-2110
- hsa-miR-2467-3p
- hsa-miR-3151-5p
- hsa-miR-3153
- hsa-miR-4271
- hsa-miR-4283
- hsa-miR-4297
- hsa-miR-4302
- hsa-miR-4481
- hsa-miR-4489
- hsa-miR-4492
- hsa-miR-4498
- hsa-miR-4505
- hsa-miR-4506
- hsa-miR-4510
- hsa-miR-4646-5p
- hsa-miR-4668-5p
- hsa-miR-4725-3p
- hsa-miR-4745-5p
- hsa-miR-491-5p
- hsa-miR-5001-5p
- hsa-miR-503-5p
- hsa-miR-5094
- hsa-miR-5187-3p
- hsa-miR-5581-5p
- hsa-miR-574-5p
- hsa-miR-5787
- hsa-miR-6127
- hsa-miR-6129
- hsa-miR-6130
- hsa-miR-6133
- hsa-miR-6515-5p
- hsa-miR-6733-3p
- hsa-miR-6733-5p
- hsa-miR-6739-5p
- hsa-miR-6780b-5p
- hsa-miR-6797-5p
- hsa-miR-6867-5p
- hsa-miR-6871-5p
- hsa-miR-762
- hsa-miR-7847-3p
- hsa-miR-922
